perinuclear region of cytoplasm (GO:0048471)
Mus musculus, miEAA, GO Annotations indirect mature

microRNAs (459):
mmu-let-7a-5p, mmu-let-7b-5p, mmu-let-7c-5p, mmu-let-7d-5p, mmu-let-7e-5p, mmu-let-7f-5p, mmu-let-7g-5p, mmu-let-7i-5p, mmu-miR-103-3p, mmu-miR-105, mmu-miR-106a-5p, mmu-miR-107-3p, mmu-miR-10a-5p, mmu-miR-10b-5p, mmu-miR-1187, mmu-miR-1192, mmu-miR-1193-5p, mmu-miR-1194, mmu-miR-1195, mmu-miR-1197-3p, mmu-miR-1198-5p, mmu-miR-1199-5p, mmu-miR-122-5p, mmu-miR-124-3p, mmu-miR-124-5p,
mmu-miR-125a-5p, mmu-miR-125b-1-3p, mmu-miR-125b-5p, mmu-miR-1264-3p, mmu-miR-126a-5p, mmu-miR-128-3p, mmu-miR-129-1-3p, mmu-miR-129-2-3p, mmu-miR-129-5p, mmu-miR-1298-5p, mmu-miR-132-3p, mmu-miR-133a-3p, mmu-miR-134-5p, mmu-miR-135a-5p, mmu-miR-136-5p, mmu-miR-138-5p, mmu-miR-139-5p, mmu-miR-140-5p, mmu-miR-142a-3p, mmu-miR-142a-5p, mmu-miR-143-3p, mmu-miR-143-5p, mmu-miR-144-3p, mmu-miR-145a-5p, mmu-miR-146a-3p,
mmu-miR-146a-5p, mmu-miR-148a-3p, mmu-miR-148b-3p, mmu-miR-149-5p, mmu-miR-150-5p, mmu-miR-152-3p, mmu-miR-155-3p, mmu-miR-155-5p, mmu-miR-15a-5p, mmu-miR-15b-5p, mmu-miR-16-5p, mmu-miR-17-5p, mmu-miR-181a-5p, mmu-miR-181b-5p, mmu-miR-181c-5p, mmu-miR-181d-5p, mmu-miR-182-5p, mmu-miR-183-5p, mmu-miR-1839-5p, mmu-miR-184-3p, mmu-miR-1843a-5p, mmu-miR-1843b-5p, mmu-miR-185-5p, mmu-miR-188-3p, mmu-miR-1894-3p,
mmu-miR-1894-5p, mmu-miR-1896, mmu-miR-1897-3p, mmu-miR-1903, mmu-miR-1904, mmu-miR-1906, mmu-miR-1907, mmu-miR-190a-5p, mmu-miR-1912-3p, mmu-miR-1927, mmu-miR-1928, mmu-miR-1929-5p, mmu-miR-1931, mmu-miR-1936, mmu-miR-1938, mmu-miR-194-5p, mmu-miR-1941-5p, mmu-miR-1942, mmu-miR-1943-5p, mmu-miR-1950, mmu-miR-1954, mmu-miR-1955-3p, mmu-miR-1958, mmu-miR-195a-5p, mmu-miR-1960,
mmu-miR-1961, mmu-miR-1966-5p, mmu-miR-1967, mmu-miR-1969, mmu-miR-1971, mmu-miR-1981-5p, mmu-miR-1983, mmu-miR-199a-3p, mmu-miR-199a-5p, mmu-miR-199b-3p, mmu-miR-19a-3p, mmu-miR-19b-3p, mmu-miR-1a-3p, mmu-miR-1b-5p, mmu-miR-200a-3p, mmu-miR-200b-3p, mmu-miR-202-3p, mmu-miR-203-3p, mmu-miR-203-5p, mmu-miR-204-5p, mmu-miR-205-5p, mmu-miR-206-3p, mmu-miR-207, mmu-miR-208a-5p, mmu-miR-20a-5p,
mmu-miR-210-3p, mmu-miR-211-5p, mmu-miR-212-3p, mmu-miR-214-3p, mmu-miR-216a-5p, mmu-miR-217-5p, mmu-miR-2183, mmu-miR-21a-3p, mmu-miR-21a-5p, mmu-miR-22-3p, mmu-miR-221-3p, mmu-miR-222-3p, mmu-miR-223-3p, mmu-miR-224-5p, mmu-miR-23a-3p, mmu-miR-23b-3p, mmu-miR-24-3p, mmu-miR-25-3p, mmu-miR-26a-1-3p, mmu-miR-26a-5p, mmu-miR-27a-3p, mmu-miR-27b-3p, mmu-miR-28b, mmu-miR-28c, mmu-miR-290a-5p,
mmu-miR-291a-3p, mmu-miR-291b-3p, mmu-miR-292a-5p, mmu-miR-294-3p, mmu-miR-295-3p, mmu-miR-297a-5p, mmu-miR-297b-3p, mmu-miR-297b-5p, mmu-miR-297c-5p, mmu-miR-298-5p, mmu-miR-29a-3p, mmu-miR-29b-3p, mmu-miR-29c-3p, mmu-miR-301b-3p, mmu-miR-302a-3p, mmu-miR-302b-3p, mmu-miR-302c-3p, mmu-miR-302d-3p, mmu-miR-3057-3p, mmu-miR-3059-5p, mmu-miR-3064-5p, mmu-miR-3065-5p, mmu-miR-3067-5p, mmu-miR-3068-5p, mmu-miR-3069-3p,
mmu-miR-3069-5p, mmu-miR-3071-5p, mmu-miR-3072-3p, mmu-miR-3073a-3p, mmu-miR-3074-1-3p, mmu-miR-3074-2-3p, mmu-miR-3074-5p, mmu-miR-3076-3p, mmu-miR-3076-5p, mmu-miR-3077-3p, mmu-miR-3078-5p, mmu-miR-3082-3p, mmu-miR-3082-5p, mmu-miR-3084-3p, mmu-miR-3085-3p, mmu-miR-3086-3p, mmu-miR-3087-3p, mmu-miR-3088-3p, mmu-miR-3089-5p, mmu-miR-3092-3p, mmu-miR-3093-5p, mmu-miR-3095-3p, mmu-miR-3095-5p, mmu-miR-3097-3p, mmu-miR-3097-5p,
mmu-miR-3098-3p, mmu-miR-30a-3p, mmu-miR-30a-5p, mmu-miR-30b-3p, mmu-miR-30b-5p, mmu-miR-30c-1-3p, mmu-miR-30c-5p, mmu-miR-30d-5p, mmu-miR-30e-5p, mmu-miR-31-5p, mmu-miR-3100-3p, mmu-miR-3102-3p, mmu-miR-3102-5p, mmu-miR-3105-3p, mmu-miR-3105-5p, mmu-miR-3106-5p, mmu-miR-3108-5p, mmu-miR-3110-3p, mmu-miR-3110-5p, mmu-miR-3112-5p, mmu-miR-32-5p, mmu-miR-320-3p, mmu-miR-322-5p, mmu-miR-324-3p, mmu-miR-324-5p,
mmu-miR-325-3p, mmu-miR-327, mmu-miR-329-3p, mmu-miR-329-5p, mmu-miR-33-3p, mmu-miR-33-5p, mmu-miR-331-3p, mmu-miR-335-3p, mmu-miR-337-5p, mmu-miR-338-3p, mmu-miR-339-3p, mmu-miR-339-5p, mmu-miR-340-5p, mmu-miR-342-3p, mmu-miR-343, mmu-miR-344-3p, mmu-miR-344c-3p, mmu-miR-344d-3p, mmu-miR-344e-3p, mmu-miR-345-3p, mmu-miR-3470a, mmu-miR-3470b, mmu-miR-3471, mmu-miR-3473a, mmu-miR-3473b,
mmu-miR-3473c, mmu-miR-3473d, mmu-miR-3474, mmu-miR-3475-3p, mmu-miR-34a-5p, mmu-miR-34b-5p, mmu-miR-34c-5p, mmu-miR-351-5p, mmu-miR-3572-3p, mmu-miR-362-3p, mmu-miR-362-5p, mmu-miR-363-3p, mmu-miR-363-5p, mmu-miR-365-3p, mmu-miR-367-3p, mmu-miR-369-3p, mmu-miR-370-3p, mmu-miR-374b-5p, mmu-miR-374c-5p, mmu-miR-375-3p, mmu-miR-376b-3p, mmu-miR-377-3p, mmu-miR-378a-3p, mmu-miR-379-5p, mmu-miR-381-3p,
mmu-miR-382-5p, mmu-miR-384-3p, mmu-miR-384-5p, mmu-miR-3961, mmu-miR-3971, mmu-miR-409-3p, mmu-miR-410-3p, mmu-miR-411-5p, mmu-miR-412-3p, mmu-miR-421-5p, mmu-miR-425-5p, mmu-miR-429-3p, mmu-miR-433-3p, mmu-miR-434-3p, mmu-miR-448-3p, mmu-miR-448-5p, mmu-miR-449a-5p, mmu-miR-450b-5p, mmu-miR-451a, mmu-miR-452-5p, mmu-miR-455-3p, mmu-miR-455-5p, mmu-miR-463-3p, mmu-miR-465a-5p, mmu-miR-465b-5p,
mmu-miR-465c-5p, mmu-miR-466a-3p, mmu-miR-466a-5p, mmu-miR-466b-3p, mmu-miR-466c-3p, mmu-miR-466d-3p, mmu-miR-466d-5p, mmu-miR-466e-3p, mmu-miR-466e-5p, mmu-miR-466f, mmu-miR-466f-3p, mmu-miR-466h-3p, mmu-miR-466h-5p, mmu-miR-466i-3p, mmu-miR-466i-5p, mmu-miR-466j, mmu-miR-466k, mmu-miR-466l-3p, mmu-miR-466l-5p, mmu-miR-466m-3p, mmu-miR-466m-5p, mmu-miR-466n-3p, mmu-miR-466n-5p, mmu-miR-466o-3p, mmu-miR-466p-3p,
mmu-miR-466p-5p, mmu-miR-466q, mmu-miR-467a-5p, mmu-miR-467f, mmu-miR-467g, mmu-miR-468-3p, mmu-miR-483-5p, mmu-miR-484, mmu-miR-491-5p, mmu-miR-493-3p, mmu-miR-494-3p, mmu-miR-495-3p, mmu-miR-497a-5p, mmu-miR-503-5p, mmu-miR-504-5p, mmu-miR-509-5p, mmu-miR-5098, mmu-miR-5101, mmu-miR-5104, mmu-miR-5106, mmu-miR-511-3p, mmu-miR-511-5p, mmu-miR-5110, mmu-miR-5113, mmu-miR-5114,
mmu-miR-5119, mmu-miR-5123, mmu-miR-5125, mmu-miR-5126, mmu-miR-5127, mmu-miR-5128, mmu-miR-5133, mmu-miR-5134-5p, mmu-miR-5135, mmu-miR-532-3p, mmu-miR-532-5p, mmu-miR-539-3p, mmu-miR-539-5p, mmu-miR-541-5p, mmu-miR-542-3p, mmu-miR-542-5p, mmu-miR-544-3p, mmu-miR-546, mmu-miR-568, mmu-miR-574-3p, mmu-miR-574-5p, mmu-miR-582-5p, mmu-miR-590-3p, mmu-miR-590-5p, mmu-miR-653-5p,
mmu-miR-664-3p, mmu-miR-665-3p, mmu-miR-669a-5p, mmu-miR-669b-5p, mmu-miR-669c-3p, mmu-miR-669c-5p, mmu-miR-669d-5p, mmu-miR-669f-3p, mmu-miR-669f-5p, mmu-miR-669g, mmu-miR-669h-3p, mmu-miR-669i, mmu-miR-669j, mmu-miR-669k-3p, mmu-miR-669l-5p, mmu-miR-669m-3p, mmu-miR-669m-5p, mmu-miR-669n, mmu-miR-669o-5p, mmu-miR-669p-5p, mmu-miR-6715-3p, mmu-miR-672-5p, mmu-miR-673-5p, mmu-miR-674-5p, mmu-miR-675-3p,
mmu-miR-679-3p, mmu-miR-679-5p, mmu-miR-680, mmu-miR-683, mmu-miR-684, mmu-miR-686, mmu-miR-690, mmu-miR-691, mmu-miR-692, mmu-miR-693-5p, mmu-miR-694, mmu-miR-696, mmu-miR-6997-3p, mmu-miR-7013-3p, mmu-miR-7018-3p, mmu-miR-7023-3p, mmu-miR-703, mmu-miR-706, mmu-miR-7068-3p, mmu-miR-709, mmu-miR-712-5p, mmu-miR-713, mmu-miR-714, mmu-miR-717, mmu-miR-7214-5p,
mmu-miR-7234-5p, mmu-miR-741-3p, mmu-miR-742-3p, mmu-miR-743a-3p, mmu-miR-743b-3p, mmu-miR-743b-5p, mmu-miR-758-3p, mmu-miR-759, mmu-miR-760-5p, mmu-miR-761, mmu-miR-762, mmu-miR-764-3p, mmu-miR-770-5p, mmu-miR-7a-1-3p, mmu-miR-7a-2-3p, mmu-miR-7a-5p, mmu-miR-7b-5p, mmu-miR-804, mmu-miR-871-5p, mmu-miR-873a-5p, mmu-miR-875-5p, mmu-miR-876-3p, mmu-miR-876-5p, mmu-miR-879-5p, mmu-miR-881-3p,
mmu-miR-882, mmu-miR-883a-3p, mmu-miR-883a-5p, mmu-miR-883b-3p, mmu-miR-9-5p, mmu-miR-92a-3p, mmu-miR-92b-3p, mmu-miR-96-5p, mmu-miR-98-5p
